# transcription corepressor binding

Organism: Xenopus tropicalis
Source: Gene Ontology annotations
Aspect: molecular function
Evidence codes: IBA biological aspect of ancestor

Binding to a transcription corepressor, a protein involved in negative regulation of transcription via protein-protein interactions with transcription factors and other proteins that negatively regulate transcription. Transcription corepressors do not bind DNA directly, but rather mediate protein-protein interactions between repressing transcription factors and the basal transcription machinery.

Genes annotated directly (3):
- per3 (period circadian regulator 3): enables, IBA
- per2 (period circadian regulator 2): enables, IBA
- per1 (period circadian regulator 1): enables, IBA

Identifier: GO:0001222
Parent terms: is a transcription coregulator binding
